# ADRBK1

Organism: Homo sapiens
Source: Harmonizome dataset KEA Substrates of Kinases
Set type: kinase
Association: substrate-kinase associations from low-throughput or high-throughput phosphoproteomics data
Measurement: association by data aggregation

adrenergic, beta, receptor kinase 1. The product of this gene phosphorylates the beta-2-adrenergic receptor and appears to mediate agonist-specific desensitization observed at high agonist concentrations. This protein is an ubiquitous cytosolic enzyme that specifically phosphorylates the activated form of the beta-adrenergic and related G-protein-coupled receptors. Abnormal coupling of beta-adrenergic receptor to G protein is involved in the pathogenesis of the failing heart. [provided by RefSeq, Jul 2008] (NCBI Entrez Gene Database, 156)

Genes (35):
- ADRA2A (adrenoceptor alpha 2A)
- ADRB2 (adrenoceptor beta 2)
- BDKRB2 (bradykinin receptor B2)
- CALM3 (calmodulin 3)
- CHRM2 (cholinergic receptor muscarinic 2)
- CLTB (clathrin light chain B)
- EGF (epidermal growth factor)
- EZR (ezrin)
- FPR1 (formyl peptide receptor 1)
- GNB2 (G protein subunit beta 2)
- HRH1 (histamine receptor H1)
- IRS1 (insulin receptor substrate 1)
- KCNIP3 (potassium voltage-gated channel interacting protein 3)
- MAPK14 (mitogen-activated protein kinase 14)
- MAPK3 (mitogen-activated protein kinase 3)
- MC4R (melanocortin 4 receptor)
- MDM2 (MDM2 proto-oncogene)
- MSN (moesin)
- OPRD1 (opioid receptor delta 1)
- OPRM1 (opioid receptor mu 1)
- PDE6G (phosphodiesterase 6G)
- PDGFRB (platelet derived growth factor receptor beta)
- PRKACA (protein kinase cAMP-activated catalytic subunit alpha)
- PRKCA (protein kinase C alpha)
- PRKCD (protein kinase C delta)
- PRKCG (protein kinase C gamma)
- RDX (radixin)
- RPLP2 (ribosomal protein lateral stalk subunit P2)
- SLC9A5 (solute carrier family 9 member A5)
- SMAD2 (SMAD family member 2)
- SNCA (synuclein alpha)
- TBXA2R (thromboxane A2 receptor)
- TPM2 (tropomyosin 2)
- TUBB3 (tubulin beta 3 class III)
- UBB (ubiquitin B)

Link: http://www.ncbi.nlm.nih.gov/gene/156
